kainate selective glutamate receptor activity
Danio rerio, Gene Ontology annotations

An ionotropic glutamate receptor activity that exhibits fast gating by glutamate, acts by opening a cation channel permeable to sodium and potassium, and for which kainate is an agonist.

Identifier: GO:0015277
Parent terms: is a glutamate-gated receptor activity; is a potassium channel activity; is a ligand-gated sodium channel activity
Aspect: molecular function
Evidence codes: IBA biological aspect of ancestor; ISS sequence or structural similarity

Genes annotated directly (1):
- grik2 (glutamate ionotropic receptor kainate type subunit 2): enables, ISS; IBA

Genes annotated directly: enables, IBA (6):
- grik1a (glutamate ionotropic receptor kainate type subunit 1a)
- grik1b (glutamate ionotropic receptor kainate type subunit 1b)
- grik3 (glutamate ionotropic receptor kainate type subunit 3)
- grik4 (glutamate ionotropic receptor kainate type subunit 4)
- grik5 (glutamate ionotropic receptor kainate type subunit 5)
- si:ch211-264f5.8 (si:ch211-264f5.8)
